Disease: maple syrup urine disease type IA
Species: Homo sapiens
Database: Alliance of Genome Resources disease annotations
Description: A maple syrup urine disease characterized by mental and physical retardation, feeding problems, and a maple syrup odor to the urine that has material basis in homozygous or compound heterozygous mutation in the BCKDHA gene, which encodes the E1-alpha subunit of the branched-chain alpha-keto acid dehydrogenase complex (BCKDC), on chromosome 19q13.
Identifier: DOID:0061203
Synonyms: BCKDHA-RELATED DISORDER; Maple Syrup Urine Disease, Intermediate, Type IA; Maple Syrup Urine Disease, Type 1A; MSUD1A
Parent terms: is a autosomal recessive disease; is a maple syrup urine disease
Evidence codes: IAGP association of genotype and phenotype

Associated genes (1):
- BCKDHA (branched chain keto acid dehydrogenase E1 subunit alpha): implicated, IAGP
